Organism: Homo sapiens
Source: Harmonizome dataset HPO Gene-Disease Associations
Set type: phenotype
Association: gene-phenotype associations by mapping disease genes to disease phenotypes
Measurement: association by data aggregation

Genes (15):
- CCDC22 (CCC complex scaffolding subunit CCDC22)
- DOK7 (docking protein 7)
- FANCB (FA complementation group B)
- FOXF1 (forkhead box F1)
- GATA6 (GATA binding protein 6)
- HOXD13 (homeobox D13)
- LMNA (lamin A/C)
- MKS1 (MKS transition zone complex subunit 1)
- PHGDH (phosphoglycerate dehydrogenase)
- RAPSN (receptor associated protein of the synapse)
- SCARF2 (scavenger receptor class F member 2)
- VANGL1 (VANGL planar cell polarity protein 1)
- WASHC5 (WASH complex subunit 5)
- WNT3 (Wnt family member 3)
- ZMPSTE24 (zinc metallopeptidase STE24)

Set: abnormality of the umbilical cord
An abnormality of the umbilical cord, which is the cord connecting the developing embryo or fetus to the placenta. (Human Phenotype Ontology, HP_0010881)
Link: http://compbio.charite.de/hpoweb/showterm?id=HP:0010881
